Organism: Homo sapiens
Source: ChEA3 tissue library, colon
Content: genes co-expressed with the factor in samples of this tissue

Co-expressed genes (300):
DBR1, SPATA31H1, IFNWP2, ZBTB11, CFAP161, KATNA1, MSH4, RANBP6, GTF2B, TWF1P1, GUCY2D, KRTDAP, RP11-342M1.6, DIPK2A, FBXO33, IFITM10, MEX3C, YWHAQP7, FNDC7, PCDHAC1, ATP6V1E1P1, KLHL15, ASB10, HSF2, ALLC,
AC107982.4, RP11-174O3.1, SPATA22, RPSAP61, TNFRSF10D, PRX, RHOT1P3, ZNF878, CD55, RP11-959F10.6, RP11-849F2.7, SLC25A20P1, CFAP53, RP11-125O5.2, GARIN5B, CTB-164L20.1, CCNB1IP1P1, EVPLL, ADAM5, CCNT1, SLC6A3, C20orf173, CFAP45, ULBP3, IL31,
HSPA4, RP11-102M11.1, PSD2, SREK1IP1, RFPL3S, CATSPERD, ATP6V1A, RPS27P29, HIPK4, TEKT3, SPTY2D1, NUTM2F, TMEM81, RNF148, SLC7A5P1, CCDC62, IL17F, DNAI2, SPINK8, TMEM38A, RP11-728K20.1, RP11-2C24.5, RP11-1035H13.3, CDKL4, DNAJA1,
PCDHA8, IFNA12P, RPSAP52, IFNA2, VHLL, SLC22A10, RLF, GPR156, DLX2, CCDC121, OR4D2, RP11-113K21.3, UBTFL6, TAF4B, FNIP1, MGME1, AMD1, RP3-477O4.5, PALS2, SLCO1B7, SPMAP1, DCDC2C, ANKRD26P1, NUP210L, FAM47B,
AC090286.2, WDR49, AP000438.4, SLC6A13, ZNF597, DCDC2B, OR2C1, FABP12, TXNL4B, TIGD3, PRKCI, HSPD1P10, AC024937.2, KRT18P17, KCNJ4, SPACDR, GNAT1, HNRNPCP1, ZSCAN12P1, THAP1, GAGE10, IRX2, NUTM2E, RP11-29H23.5, SPAG6,
ZNF184, CTNNA1P1, PCDHA1, CTB-60E11.11, SMARCA5, DDX3X, CTSLP1, PCDHA13, ZNF143, EEF1DP8, ZNF485, TTC41P, AC016831.6, GHC-602D8.2, RP11-644F5.15, RP11-355O1.7, RBBP5, SLC38A2, SNX16, TFAMP1, VN1R11P, GOLGA6A, CCDC138, CTD-3105H18.4, HSP90AA6P,
PLLP, RP11-723O4.3, SKA2, SLC10A5P1, TUBA3GP, TENT4B, BAZ1A, EIF4BP7, C1DP2, DRC11L, DCT, EEF1A1P4, TTC32, PPP4R2, PAPOLB, FUT5, SIRT1, IL17B, NUP54, CFAP43, TNXA, SMG1P2, WDR47, RP11-178C3.1, BICD1P1,
LATS2, TBC1D15, AL590763.5, ALOXE3, RP11-29H23.6, H3C6, CCSAP, INTS2, RP11-792A8.1, SKP1P1, DPY19L1P2, DNA2, CCNC, PKDREJ, ZNF77, UBE2SP2, KCNB2, GPR75, C1DP4, CCDC126, CTD-3138B18.4, ATP5F1EP2, SAMD8, ZSCAN21, SUPV3L1,
PMS2P6, CRYBA1, DIS3, RP11-1E1.2, FOXN2, NUP58, FAM53A, RPL26, ZBTB46, NOCT, RP11-361M10.3, GS1-124K5.2, ERCC6L, KANSL2, TEX29, RAET1L, RRN3, CDK5R1, AC093616.4, PITHD1, GARIN1A, RNF133, AC109829.1, EIF5A2P1, GPER1,
RP11-849F2.10, ZNF501, YTHDC1, CTRB2, ZNF473, ENDOU, LIN54, TAF13, TRAPPC8, MATCAP2, RYBP, DDX6, MEIOB, ZNF124, TSNAX-DISC1, ZNF410, DNAH10, ZNF823, LRRC37A15P, H2AC25, RP1-130H16.18, ARL13B, ATP6V1C1, RP11-1259L22.2, CHRNA10,
RP11-723O4.6, RP11-458F8.1, PALS1, MAP1LC3B2, EEF1A1P9, RSPH10B2, CFAP20, IL27RA, RP11-727F15.14, RTN4R, RP11-256K7.1, BFSP1, ZKSCAN8P2, TMED7-TICAM2, CNTF, RPS7, CTD-2184D3.1, PPIL4, RBM27, RPSAP53, RP4-791K14.2, SLC22A16, FANCB, RP11-287D1.3, ZNF491,
RIMBP3C, KLHL11, CTSLP6, RPL7P50, AASDH, RP11-434D2.11, B3GNT4, TFB2M, RP11-119H12.4, ALKBH1, ZNF263, TEKT1, EIF4A1P9, ANKRD31, ZC3HAV1, CTD-2008P7.6, RINT1, AC098592.6, FGF9, TUBB8P7, PSMC6, THAP9, SLC22A14, LGALS13, TGIF2-RAB5IF

Transcription factor: ZNF92 (zinc finger protein 92)
